Organism: Homo sapiens
Source: miEAA, miRTarBase mature

microRNAs (122):
hsa-let-7a-5p, hsa-let-7b-5p, hsa-let-7c-5p, hsa-let-7d-5p, hsa-let-7e-5p, hsa-let-7f-5p, hsa-let-7g-5p, hsa-let-7i-5p, hsa-miR-1185-5p, hsa-miR-1227-3p, hsa-miR-1237-3p, hsa-miR-1248, hsa-miR-1273h-5p, hsa-miR-1275, hsa-miR-1287-5p, hsa-miR-134-3p, hsa-miR-136-5p, hsa-miR-149-3p, hsa-miR-1914-5p, hsa-miR-196a-5p, hsa-miR-196b-5p, hsa-miR-202-3p, hsa-miR-20a-3p, hsa-miR-223-3p, hsa-miR-2277-3p,
hsa-miR-30b-3p, hsa-miR-3138, hsa-miR-3151-3p, hsa-miR-3154, hsa-miR-3194-5p, hsa-miR-3202, hsa-miR-323a-5p, hsa-miR-324-5p, hsa-miR-3605-5p, hsa-miR-3616-3p, hsa-miR-3622b-5p, hsa-miR-3651, hsa-miR-3674, hsa-miR-3679-5p, hsa-miR-3689a-3p, hsa-miR-3689b-3p, hsa-miR-3689c, hsa-miR-3692-5p, hsa-miR-376a-3p, hsa-miR-376b-3p, hsa-miR-423-3p, hsa-miR-4265, hsa-miR-4277, hsa-miR-4289, hsa-miR-4296,
hsa-miR-4322, hsa-miR-4327, hsa-miR-433-3p, hsa-miR-4436b-3p, hsa-miR-4458, hsa-miR-449b-3p, hsa-miR-4500, hsa-miR-4520-3p, hsa-miR-4525, hsa-miR-4533, hsa-miR-4632-5p, hsa-miR-4660, hsa-miR-4665-5p, hsa-miR-4685-5p, hsa-miR-4686, hsa-miR-4704-3p, hsa-miR-4710, hsa-miR-4715-3p, hsa-miR-4716-5p, hsa-miR-4723-5p, hsa-miR-4728-5p, hsa-miR-4755-3p, hsa-miR-4761-3p, hsa-miR-4793-5p, hsa-miR-4802-3p,
hsa-miR-488-5p, hsa-miR-5006-5p, hsa-miR-5010-5p, hsa-miR-515-5p, hsa-miR-519e-5p, hsa-miR-544a, hsa-miR-556-5p, hsa-miR-5698, hsa-miR-584-3p, hsa-miR-598-5p, hsa-miR-601, hsa-miR-6071, hsa-miR-625-3p, hsa-miR-625-5p, hsa-miR-628-5p, hsa-miR-640, hsa-miR-645, hsa-miR-6735-5p, hsa-miR-6775-5p, hsa-miR-6779-5p, hsa-miR-6780a-5p, hsa-miR-6785-5p, hsa-miR-6795-3p, hsa-miR-6799-5p, hsa-miR-6825-5p,
hsa-miR-6826-3p, hsa-miR-6837-5p, hsa-miR-6841-5p, hsa-miR-6868-3p, hsa-miR-6870-5p, hsa-miR-6879-5p, hsa-miR-6883-5p, hsa-miR-6887-3p, hsa-miR-7106-5p, hsa-miR-7111-5p, hsa-miR-7154-5p, hsa-miR-7161-3p, hsa-miR-765, hsa-miR-7843-5p, hsa-miR-8075, hsa-miR-8078, hsa-miR-876-3p, hsa-miR-885-3p, hsa-miR-93-3p, hsa-miR-942-3p, hsa-miR-942-5p, hsa-miR-98-5p

microRNA set: POTEM
